Gene set: erythromelalgia
Species: Homo sapiens
Database: Harmonizome dataset DISEASES Text-mining Gene-Disease Association Evidence Scores
Set type: disease
Association: gene-disease associations from automated text-mining of biomedical literature
Measurement: association by text-mining

Genes (26):
SCN9A, SCN3A, SCN8A, SCN11A, SCN10A, PF4, PEPD, TRPV3, PPBP, LIN9, CPSF4, VWF, MBTPS2, JAK2, TRPA1, SERPIND1, CD177, THBD, THPO, NAV1, CD63, NGF, TRPV1, PTGS1, CYP3A4,
APOLD1
